Organism: Drosophila melanogaster
Source: Alliance of Genome Resources disease annotations
Evidence codes: IEA electronic annotation

Associated genes (1):
- Trhn (Tryptophan hydroxylase neuronal): implicated via orthology, IEA based on TPH1 (Hsa)

Disease: borderline personality disorder
A personality disorder that involves a prolonged disturbance of personality function characterized by depth and variability of moods.
Identifier: DOID:10930
Synonyms: Borderline Personality Disorders
Parent terms: is a personality disorder
